positive regulation of DNA-templated transcription initiation
Aspergillus nidulans FGSC A4, Gene Ontology annotations

Any process that activates or increases the frequency, rate or extent of DNA-templated transcription initiation.

Identifier: GO:2000144
Synonyms: positive regulation of DNA-dependent transcription, initiation; positive regulation of DNA-templated transcription, initiation; positive regulation of initiation of DNA-dependent transcription; positive regulation of transcription initiation, DNA-dependent
Parent terms: is a positive regulation of DNA-templated transcription; is a regulation of DNA-templated transcription initiation
Regulates: positively regulates DNA-templated transcription initiation
Child terms with annotated genes: positive regulation of transcription initiation by RNA polymerase II (14)
Aspect: biological process
Evidence codes: IEA electronic annotation

Genes annotated directly (1):
- ANIA_08232 (TATA-binding protein-associated factor TAF6): involved in, IEA

Further genes annotated to more specific terms (14):
rpt3, sin4, ANIA_05806, ANIA_04236, rpt4, med7, rpt1, kin28, pin1, pob3, srb5, ANIA_06988, ANIA_04861, toa2
